Galloway-Mowat syndrome ORPHA:2065
Homo sapiens, Enrichr library Orphanet Augmented 2021

Set type: genes associated with a disease
Resource: http://www.orphadata.org/

Genes (108):
ACTL6A, ADSL, AIRIM, BRIX1, BUB3, C19orf48P, C1QBP, CCT8, CDCA4, CENPH, CENPL, CHAC2, CNOT9, COPS3, DBF4, DCAF13, DKC1, DSN1, DTYMK, DUSP12, EEF1E1, EFTUD2, EIF3M, EXOSC2, EXOSC3,
EXOSC9, FANCI, FEN1, GART, GINS2, GMNN, GTPBP4, H2AZ1, HAUS1, HNRNPC, ILF2, KIF22, LAGE3, LRR1, LSM5, MAD2L1, MIS18A, MRM2, MRPL11, MRPS16, MRTO4, NIFK, NIP7, NOL11, NOP16,
NOP56, NOP58, NPM1, NUP107, NUP133, NUP37, NUP85, NUP88, ORC1, OSGEP, PA2G4, PDCD2, PIGW, PNO1, POLE3, POLR1B, POLR1C, PPIH, PRIM1, PRPF4, PSMA4, RAE1, RAN, RANBP1, RBMX,
RCC1, RFC2, RFC4, RFC5, RFWD3, RNASEH2A, RPP30, SAAL1, SF3A3, SNRNP40, SNRPA1, SNRPD1, SNRPD3, SNRPE, SNRPF, SRSF3, SRSF7, SSBP1, TFAM, TIMCC, TIMM8A, TIPIN, TMA16, TP53RK, TPRKB,
UMPS, UTP18, VRK1, WDR4, WDR73, WDR77, YARS2, YEATS4
